# 17297478-SuppTable6

Organism: Homo sapiens
Source: Harmonizome dataset GeneSigDB Published Gene Signatures
Set type: PubMedID
Association: gene-PubMedID associations by PubMedID of publication reporting gene signature
Measurement: association by data aggregation

Genes (273):
ABCG2 ABCG5 ABHD13 ACTL8 ADAM12 ADAMTS12 ADH1C ADRA2A AK1 AKR1C2 AKR1C3 AKT3 ALDH3A1 ALDOB ALOX5 AMIGO2 ANGPT2 ANOS1 ANTXR1 APOC1 ARFGEF3 ARL4C ARX ATP10B AUTS2
AXL BCAT1 BCL2L15 BCL6 BGN BICD1 BLNK BLVRB BTD BTNL8 C3AR1 C6orf58 C9orf152 CA13 CA2 CALD1 CALML4 CAPN13 CAPN9 CAV2 CCDC88A CCN4 CD163 CDC42EP5 CDH11
CDH6 CDK14 CENPV CEP170P1 CES2 CHAC2 CHCHD10 CHCHD5 CHST11 CKMT1A CLDN15 CLDN18 CLDN23 CMTM3 COL10A1 COL11A1 COL12A1 COL15A1 COL1A2 COL3A1 COL4A1 COL5A2 COL8A1 COX8A CPNE8
CPS1 CRISPLD1 CST4 CTHRC1 CYB561D1 CYP1B1 CYSTM1 DAB2 DANCR DDR2 DDT DERL1 DHRS11 DOT1L DSE EDNRA EGFL6 EPHA4 EPN3 ESM1 ETHE1 FAM3D FAP FARP1 FBN1
FBXO32 FMO2 FN1 FNDC1 FRMD6 FSTL1 FXYD3 GATA4 GCNT1 GCNT3 GDAP1 GFPT2 GLIS2 GMDS GNB4 GOLM1 GOT1 GP2 GPA33 GPC6 GPNMB GSDMB GSDME GUCY1A1 GXYLT2
HAVCR2 HBA1 HBB HEPACAM2 HES2 HEY1 HGD HLA-DQB1 HSD17B2 IBSP IFT57 IGF2BP3 IGFBP3 IL1RAP IL24 IL6 INHBA ISG20 ISM1 ITGBL1 JMY KCNK10 LGALS4 LOX LPCAT4
LPL LTBP2 MAFB MAP3K4 MGP MLPH MMP11 MOXD1 MS4A8 MSR1 MTCL1 MUC1 MYH10 NAT1 NAT2 NDUFA7 NID2 NIPBL NOX4 NR6A1 NREP NT5E NTM NUAK1 NXN
OCIAD1 ODAM OTC PCED1B PDCD6 PDE3A PGBD1 PIK3R5 PIP5K1B PLA2G7 PLAAT2 PLAU PLOD2 PLXDC2 POLD4 PRADC1 PRDM6 PRELID3B PRELP PRRX1 PRSS2 PRSS3 PTPRN2 QKI RAB31
RARRES1 RBMS1 REEP6 REG3A REG4 RER1 RFFL RGS8 RHPN2 RIMKLB RPS27L S100P SALL4 SENP8 SEPTIN11 SERPINB1 SFMBT2 SFRP2 SFRP4 SLC1A3 SLC2A3 SLC4A4 SLC5A3 SLPI SMDT1
SNAI2 SNRNP25 SNX10 SOD2 SOHLH2 SPARC SPATA20 SPOCK1 SPRED1 SSNA1 ST3GAL1 STARD10 STC2 SULF1 SULT1A1 SYBU TAFA5 TFF2 TFF3 THBS1 THBS2 THBS4 TIAM1 TIMP3 TLR2
TM4SF20 TMEM132A TMEM45A TMPRSS2 TNFAIP6 TPD52 TPRG1 TRIM6 TRPC1 TWIST1 VCAN VILL VPS28 VSIG10L VSIG2 WNK4 WNT2 WWTR1 XIST ZBTB7B ZNF423 ZNF532 ZNF638

Study: PMID:17297478
Link: http://genesigdb.org/genesigdb/signaturedetail.jsp?signatureId=17297478-SuppTable6
